# MP_BILE_DUCT_INFLAMMATION

Organism: Mus musculus
Source: MSigDB 2026.2.Mm, Mammalian Phenotype Ontology

local accumulation of fluid, plasma proteins, and leukocytes in the bile ducts

Members (6):
- Abcb4 (ATP-binding cassette, sub-family B member 4)
- Ahr (aryl-hydrocarbon receptor)
- Arl3 (ADP-ribosylation factor-like 3)
- Map3k14 (mitogen-activated protein kinase kinase kinase 14)
- Pkd1 (polycystin 1, transient receptor potential channel interacting)
- Pkhd1 (polycystic kidney and hepatic disease 1)

Exact source: MP:0003254
